Organism: Homo sapiens
Source: Gene Ontology annotations
Aspect: molecular function
Evidence codes: IBA biological aspect of ancestor; IDA direct assay; IEA electronic annotation

Genes annotated directly (9):
- DPEP1 (dipeptidase 1): enables, IDA (occurs in kidney tubule cell) PMID:12144777; IDA PMID:19879002; IEA
- DPEP2 (dipeptidase 2): enables, IEA
- ADAM17 (ADAM metallopeptidase domain 17): enables, IEA
- CNDP2 (carnosine dipeptidase 2): enables, IDA (has input carnosine zwitterion) PMID:12473676; IDA (has input L-cysteinylglycine zwitterion; has input CHEBI:169958) PMID:19346245; IDA (has input CHEBI:167456; has output (S)-lactate; has output L-phenylalanine zwitterion) PMID:25964343; IEA
- CNDP1 (carnosine dipeptidase 1): enables, IDA (has input carnosine zwitterion; has input Ala-His zwitterion; has input CHEBI:169956; has input L-homocarnosine zwitterion) PMID:12473676; IEA
- MEP1A (meprin A subunit alpha): enables, IDA PMID:22923609
- ACE (angiotensin I converting enzyme): enables, IDA PMID:7961923
- CPQ (carboxypeptidase Q): enables, IDA PMID:10206990; IEA; IBA
- ADAM10 (ADAM metallopeptidase domain 10): enables, IEA

GO term: metallodipeptidase activity
Catalysis of the hydrolysis of a dipeptide by a mechanism in which water acts as a nucleophile, one or two metal ions hold the water molecule in place, and charged amino acid side chains are ligands for the metal ions.
Identifier: GO:0070573
Synonyms: metallo-exo-dipeptidase activity; metalloexodipeptidase activity
Parent terms: is a metalloexopeptidase activity; is a dipeptidase activity
